# LHX8 (LIM homeobox 8)

Organism: Homo sapiens
Source: ChEA3 tissue library, innate immunity
Content: genes co-expressed with the factor in samples of this tissue

Co-expressed genes (300):
CCKAR DPT PCSK9 PSG1 HSPB6 TWIST2 ASPN PAX9 ISLR CYP39A1 CPXM2 PCOLCE PAMR1 XG LCE2A CCL11 SVEP1 FMOD FBN2 F10 PDGFRA PODN PRRX1 DCN ABI3BP
COL6A6 FOXF2 HSPB2 PSG9 FGF5 OMD HAND2 FST NLRP10 PTGFR MFAP4 PDGFRB PSG10P OR10A6 FBLN1 CD248 MXRA8 DDR2 COL16A1 LURAP1L PSG5 PCDHGA12 CYS1 ADAM33 SOD3
ITGA8 THY1 PRELP GALNT5 CAVIN1 IL13RA2 LRRN4CL FAP PERP SSTR1 C1R SH2D5 EHD2 GAS1 ANGPTL2 TGFBR3 SLIT3 HSPB2-C11orf52 GPC3 COL15A1 SGCD RECK GLT8D2 F2R VASN
GREM1 SERPINE2 JCAD SUGCT NTN4 MMP2 CLMP KDELR3 ITGBL1 THSD4 GLIS1 EFEMP2 PRRX2 PSG8 PCDHGA4 SH3D19 GSTM5 MME PAGE5 HSPG2 PSG7 FBN1 LAYN HRCT1 BGN
SLC1A1 CREB3L1 CST1 GALNT16 RP11-114M1.3 MEOX2 PARVA BMPER AOX1 CXCL12 CLGN ACKR4 SRPX LOXL1 KRTAP1-5 CMKLR2 COL10A1 OR7E12P F2RL2 RAB3B FAM114A1 SLC66A1LP PRKG1 GNG11 RASGRF2
TBX2 CAV1 CCDC80 PCDHGA2 FGF7 COL6A1 LAMA4 CAMK2N1 DLC1 CPZ FAM86GP MKX SCARA3 PLA2G3 FAM162B EVA1A BX842568.1 TRAM2 INSRR SH2D4A ADAMTS5 MXRA5 SCARF2 BARX1 HOXA2
FNDC1 GPX8 ATP8B1 MGARP OLFML2A MYLK SNED1 LPAR1 CTHRC1 COL6A3 CYBRD1 STEAP2 C1S COX7A1 C1QTNF5 RP5-878I13.2 DSEL GPR176 KANK2 SYDE1 RAB27B CNTN3 LAMB1 SLC38A4 ADRA1B
PGF CEACAMP7 PDE5A COL12A1 PGRMC1 RASL12 ZCCHC24 CCN1 RSPO1 PTGIS OR10Y1P PCDHGA11 MRGPRF FAM180A CCN4 AC004231.7 MAMSTR P3H3 FOXL1 AJUBA GLIS2 CCBE1 PXDN ARHGAP23 ARSJ
FOXC1 GNG12 FOXD1 SFRP1 TMEM98 PCDHGB5 TGFB1I1 SYNC COPZ2 LTBP2 LMO7 ADH1B MFAP2 AC009237.17 AC009238.7 RHOD MFGE8 LRP11 RRAS2 IGFBP4 PTGER1 PPL LOXL4 TNS2 ADAMTS12
NIPAL3 TNFRSF11B FRMD6 AC011295.1 SLC16A2 MYO1D SHISAL1 SLC2A12 TEAD3 NPR2 LGR5 KCNU1 PKD2 SEMA5A LTBP1 IGF2 MAB21L1 FYCO1 SLC7A14 SDC1 ADRA1D OMG EGFR LAMC1 PDGFD
PTH1R SYT7 MTATP6P16 AXL BNC1 CDC42EP5 EHBP1 GDF5 LPIN1 CCND1 APCDD1 SP5 RPS26P30 LRRC15 PGRMC2 RDH10 FBLN5 STXBP6 CLDN11 IL6ST OR7E154P MSRB3 VEGFC PTPN14 OSMR
AEBP1 B3GNT9 PRSS23 FHL2 FASN SLC16A11 ALDH1L2 IL34 FADS2 TPBG SNTB2 BMP4 ITGB1 PRUNE2 ADGRA2 CNTNAP1 DSTN CFL2 AC013461.1 SERPINH1 SPMIP9 MYL9 CABCOCO1 CCDC178 OR10A3
